cell volume homeostasis
Sus scrofa, Gene Ontology annotations

Any process involved in maintaining the steady state of a cell's volume. The cell's volume refers to the three-dimensional space occupied by a cell.

Identifier: GO:0006884
Synonyms: regulation of cell volume
Parent terms: is a regulation of cell size; is a cellular homeostasis
Child terms with annotated genes: intracellular water homeostasis (6); negative regulation of cell volume (3)
Aspect: biological process
Evidence codes: IEA electronic annotation; ISS sequence or structural similarity

Genes annotated directly (2):
- AQP1 (aquaporin 1): involved in, IEA; ISS
- WNK1 (WNK lysine deficient protein kinase 1): involved in, IEA; ISS

Genes annotated directly: involved in, IEA (7):
CCDC51, CLNS1A, GNB3, GPRC5B, LRRC8A, LRRC8E, WNK3

Further genes annotated to more specific terms (8):
- AQP11 (aquaporin 11)
- AQP12 (aquaporin 12)
- AQP4 (aquaporin 4)
- CLCN3 (chloride voltage-gated channel 3)
- CLN3 (CLN3 lysosomal/endosomal transmembrane protein, battenin)
- P2RX7 (purinergic receptor P2X 7)
- SCT (secretin)
- TRPV4 (transient receptor potential cation channel subfamily V member 4)
